# RTN3

Organism: Homo sapiens
Source: miEAA, miRTarBase mature

microRNAs (31):
hsa-miR-1249-5p hsa-miR-4443 hsa-miR-4271 hsa-miR-802 hsa-miR-33a-5p hsa-miR-33b-5p hsa-miR-4775 hsa-miR-6793-3p hsa-miR-6797-5p hsa-miR-4725-3p hsa-miR-367-5p hsa-miR-4694-5p hsa-miR-6783-5p hsa-miR-484 hsa-miR-335-3p hsa-miR-224-3p hsa-miR-760 hsa-miR-6780b-5p hsa-miR-671-5p hsa-miR-590-3p hsa-miR-6515-5p hsa-miR-5692a hsa-miR-4684-3p hsa-miR-155-5p hsa-miR-106a-5p
hsa-miR-205-5p hsa-miR-4694-3p hsa-miR-522-3p hsa-miR-378a-3p hsa-miR-17-5p hsa-miR-4511
